Organism: Xenopus tropicalis
Source: Alliance of Genome Resources disease annotations
Evidence codes: IEA electronic annotation

Associated genes (1):
- chrnb1 (cholinergic receptor, nicotinic beta 1): implicated via orthology, IEA based on CHRNB1 (Hsa)

Disease: congenital myasthenic syndrome 2C
A congenital myasthenic syndrome characterized by autosomal recessive inheritance of postsynaptic neuromuscular junction defects, early-onset muscle weakness, and low amplitude of the miniature endplate potential and current that has material basis in compound heterozygous mutation in the CHRNB1 gene on chromosome 17p13.
Identifier: DOID:0110680
Synonyms: CMS2C; congenital myasthenic syndrome 2C associated with acetylcholine receptor deficiency
Parent terms: is a autosomal recessive disease; is a congenital myasthenic syndrome; is a Congenital Myasthenic Syndrome, with Facial Dysmorphism, associated with Acetylcholine Receptor Deficiency
